mmu-miR-3080-3p
Mus musculus, DIANA-TarBase v9

Targets supported by HITS-CLIP (2):
- Zfp292 (zinc finger protein 292)
- Itga3 (integrin alpha 3)
